Transcription factor: ZNF584 (zinc finger protein 584)
Species: Homo sapiens
Database: ChEA3 tissue library, all tissues
Content: genes co-expressed with the factor in samples of this tissue

Co-expressed genes (300):
RP11-87O11.1, SUCO, CCSAP, NDC80, FBXW10, DPP10, ZNF875, CASP8AP2, HYPK, RP11-611L7.2, ZNF527, SH3GL2, MAGEB10, LRRC3B, RABL2B, CH17-39B16.1, RP11-399E6.2, RP4-701O16.5, VWA5B1, SPACA6, YWHAQP5, RP11-767L7.1, UPF3A, ZNF556, RP11-111M22.2,
FBXO6, RP11-212F11.1, NIFK, SYT16, PLAAT3, GPR52, RP11-266I3.1, POMGNT1, ZBTB3, GUSBP2, CLLU1, CYP3A43, DNAJC5B, CHST12, PPP5D1P, CA5A, CATSPER2P1, HAP1, CRX, TRIM73, PSMG4, CMB9-22P13.1, MORN3, KCNG4, C2orf92,
ZNF713, TPTE2P1, AC009474.2, FAM221A, RP11-464D20.2, RP11-386I23.1, POU5F2, ZBTB8B, CTC-281F24.3, TSLIG3C, RP11-1415C14.3, TCF23, AP006285.1, AP006285.2, USHBP1, LYPD5, UBXN2A, SNRNP35, RP11-351O1.4, ZNF793, NDUFB2, SUMO4, TAB1, SLC35E3, NMNAT1,
GTF2IRD2, RPLP0P2, RP5-1198O20.5, SLC9B1, RP11-648O15.1, RP11-307A17.2, P2RX5-TAX1BP3, MISFA, ASB18, RAB2B, CROCCP3, ZNF396, TMEM213, AC159540.14, FAM227A, RP1L1, CEP290, AC016712.1, ZNF726, MPLKIP, RPS12P18, ZNF347, CEACAM22P, CERS5, GRM6,
KIR3DX1, RP3-499B10.3, HCAR1, ATP5MC2P4, ZNF843, TMEM134, ZNF829, USP34, OPHN1, RPS6KA5, TSPAN5, RP11-115C21.4, TMEM116, SAG, CA5B, BCAP31P1, ZNF665, ZNF506, KIF6, PCDHB13, OR7D2, TCTN2, ZNF490, EBPL, GEMIN6,
CRPPA, MSMO1, FBXL2, OPRD1, ZNF70, ADGRD2, TSPAN10, PAAF1, MCF2L2, RP11-566K19.12, ZNF619, SRGAP3, ZNF714, PMCHL1, RPS8P10, LRMDA, POMK, MYO15A, CCNB3P1, AP4S1, SPDYE3, RP11-2I17.1, CFAP97D1, DAND5, PSMD9,
AAMDC, TBX6, PABIR3, EFCAB11, CPT1C, ZNF788P, STAG3L2, RP11-321A17.3, ZBTB8A, CTD-2521M24.4, GSDMA, ABCB9, HIC1, SNRPEP4, CYP27C1, FSAF1, ZNF283, PABPN1, C15orf40, C5AR2, FBXO43, RPL31P3, ZNF383, ZNF273, RP11-586D19.1,
NUP42, DYDC1, PDE4C, ESF1, FAM161A, RP11-617J18.1, LRRC36, DPY19L1P2, PSPN, IFT22, OLFML2A, C2orf81, ZBTB25, PLIN5, LINC02210, ZDHHC24, TMPRSS11BNL, RDH13, MPV17L, RAD51C, ZNF791, RP11-515E23.1, PACRGL, FRMPD1, SLC60A2,
IZUMO2, XPNPEP3, RP11-546B8.5, ZNF785, CDKL5, MRPL48, RP5-1000K24.2, UQCC3, ZNF320, METTL2A, TPTE2P6, NME6, ERCC4, SPDYE8, AC012454.4, CNR2, NCMAP, NPFFR1, C1orf167, WDR17, AC074019.2, MED18, RP11-153I24.5, PDZD7, ROMO1,
OTUD6A, GABPB2, ZNF674, POLR1G, RP11-347C12.3, AC005281.1, ZNF382, CFAP74, TRAPPC5, GUSBP5, CCDC27, RPL23AP96, SLC25A45, RP11-286N22.8, LRRC57, RP11-1016B18.1, BCAS4, TMEM266, ABI3, CCDC38, AL354828.2, AC009967.3, BLOC1S5, ORC4, ANKRD20A17P,
TRUB2, CCDC24, STMN1, MGC2752, PCDHA4, NOX4, IGHVII-30-43, PCDHA9, IMMP1L, POLN, SLC36A2, AC092610.12, AL353898.1, ZNF557, PRR19, SLC9A4, RPS6P20, ZNHIT3, TMEM52B, SRA1, ZNF774, RAX2, CATSPERG, PCDHGA8, PLPP2,
RPP14, RGS12, GPALPP1, AGO3, AP1M1, CLDN20, RPL37P23, SCRG1, RPS6KL1, BNIP3P28, ZYG11A, AC156455.2, C4orf36, HERC2P5, SRARP, PANO1, ZNF583, GPLD1, SPINK9, ZNF99, NIFKP3, SLC26A8, AC110926.4, DZANK1, IGHVII-20-3
